vep-1 (Myb-like domain-containing protein)
Caenorhabditis elegans, GTRD 18.06

Method: at least one ChIP-seq meta-cluster of the factor in the promoter, -1000 to +100 bp from the transcription start site

Bound genes (1466):
21ur-1019 21ur-10279 21ur-10291 21ur-10560 21ur-1058 21ur-10649 21ur-10780 21ur-10803 21ur-10941 21ur-11194 21ur-11355 21ur-11359 21ur-1139 21ur-11419 21ur-11574 21ur-11678 21ur-11861 21ur-12033 21ur-12082 21ur-12097 21ur-12218 21ur-1225 21ur-12485 21ur-12501 21ur-12638
21ur-12708 21ur-12745 21ur-12759 21ur-12930 21ur-12937 21ur-12952 21ur-13029 21ur-13073 21ur-13202 21ur-13268 21ur-13318 21ur-13429 21ur-13528 21ur-13723 21ur-13751 21ur-13773 21ur-13801 21ur-13979 21ur-13988 21ur-14033 21ur-14051 21ur-14207 21ur-14275 21ur-14503 21ur-14678
21ur-14944 21ur-15184 21ur-1525 21ur-15262 21ur-15409 21ur-15447 21ur-15662 21ur-1684 21ur-1762 21ur-1888 21ur-1894 21ur-2152 21ur-2256 21ur-2296 21ur-2298 21ur-2324 21ur-2607 21ur-2617 21ur-2888 21ur-3160 21ur-3191 21ur-3361 21ur-356 21ur-3653 21ur-3718
21ur-3939 21ur-4073 21ur-4078 21ur-4291 21ur-4515 21ur-4616 21ur-4788 21ur-4843 21ur-4999 21ur-5218 21ur-5223 21ur-5229 21ur-5279 21ur-5375 21ur-5470 21ur-5535 21ur-5629 21ur-5640 21ur-5657 21ur-5743 21ur-5810 21ur-5867 21ur-6108 21ur-6250 21ur-6292
21ur-6416 21ur-6465 21ur-6489 21ur-652 21ur-6576 21ur-6702 21ur-6749 21ur-6932 21ur-7009 21ur-7052 21ur-7060 21ur-7265 21ur-7385 21ur-753 21ur-7544 21ur-773 21ur-789 21ur-8015 21ur-8258 21ur-8265 21ur-8352 21ur-8458 21ur-8627 21ur-8844 21ur-90
21ur-9016 21ur-9042 21ur-9109 21ur-9355 21ur-9431 21ur-9582 21ur-9628 21ur-9767 21ur-9818 aat-3 ain-1 ajm-1 anmt-2 aqp-9 B0212.7 B0212.t1 B0228.t1 B0244.t1 B0244.t2 B0244.t3 B0285.16 B0285.t1 B0334.12 B0344.3 B0344.4
B0344.5 B0344.t1 B0344.t2 B0344.t3 B0350.73 B0350.t1 B0361.13 B0395.10 B0395.t1 B0399.t3 B0399.t4 B0491.11 B0491.t1 B0491.t2 B0513.t1 B0523.6 bath-46 C01B9.5 C01C4.5 C01G10.13 C01G10.14 C02B4.3 C02B4.8 C02B4.t1 C02B4.t2
C02D4.10 C02D4.8 C02D4.t1 C02F12.t1 C03A3.8 C03A3.t1 C03B1.16 C03F11.t1 C04A11.t1 C04A2.11 C04A2.t1 C04C11.8 C04E7.7 C04E7.t1 C04F2.t1 C04G6.12 C05C9.7 C05C9.t1 C05C9.t2 C05D2.16 C05D2.17 C05E7.t1 C05E7.t2 C05E7.t3 C05G6.t1
C06A1.9 C06B8.15 C06B8.t1 C06B8.t2 C06B8.t3 C06E4.16 C06E4.20 C06E4.t1 C06G1.11 C06G1.15 C06G1.t1 C06G1.t2 C06G1.t3 C06G1.t4 C06G4.4 C06G4.7 C06G4.t1 C09B9.80 C09B9.t1 C10C6.8 C10G8.9 C10G8.t1 C11E4.8 C11E4.t1 C11G10.3
C11G10.t1 C12C8.5 C12C8.t1 C12C8.t2 C12C8.t3 C12C8.t4 C12C8.t5 C12C8.t6 C13B4.5 C13B4.t1 C14A11.9 C14B9.13 C14B9.14 C14B9.t1 C14B9.t2 C14C10.8 C14E2.t1 C14F11.14 C14F11.26 C14F11.29 C14F11.31 C14F11.t1 C15C6.5 C15C6.t1 C16B8.3
C16B8.t1 C16B8.t2 C16B8.t3 C16C8.24 C16C8.t1 C16C8.t2 C16D9.10 C16D9.12 C16D9.13 C16D9.14 C16D9.t2 C16D9.t3 C16D9.t4 C16H3.6 C16H3.7 C16H3.t1 C17C3.22 C17C3.23 C17D12.10 C17D12.15 C17D12.5 C17D12.8 C17D12.t1 C17D12.t2 C17D12.t3
C18A11.13 C18A11.t1 C18A11.t2 C18D4.t1 C18H7.16 C24H11.13 C24H11.2 C24H11.t1 C25F6.1 C25F6.23 C25F6.6 C25F6.t1 C25F6.t2 C25F6.t3 C25F6.t4 C26G2.7 C26G2.t1 C27A12.12 C27A12.t1 C27A2.10 C27A2.t1 C27D11.3 C27H5.9 C27H6.5 C28A5.10
C28A5.11 C28A5.12 C28A5.7 C28A5.9 C28A5.t1 C28A5.t2 C28A5.t3 C28G1.10 C28G1.2 C28G1.7 C28G1.8 C28G1.9 C28G1.t1 C28G1.t2 C28G1.t3 C28G1.t4 C28G1.t5 C29F7.2 C29F7.9 C29F7.t1 C29F7.t2 C29F7.t3 C30E1.t1 C33G3.12 C33G3.t2
C34C12.2 C34E11.t1 C35E7.t1 C36C9.t2 C37A2.t1 C37A5.12 C37A5.7 C37A5.t1 C38C6.9 C38C6.t1 C39D10.1 C39D10.14 C39D10.17 C39D10.t1 C39D10.t2 C40C9.6 C40C9.8 C40C9.9 C40C9.t1 C40C9.t2 C40H5.13 C40H5.t1 C41C4.11 C41C4.15 C41C4.9
C42D8.14 C42D8.t1 C43G2.30 C43G2.t1 C43G2.t2 C44B7.11 C44B7.15 C44B7.t1 C46C2.12 C46C2.8 C47C12.8 C47E8.t1 C48C5.6 C48C5.7 C48C5.t1 C48C5.t2 C48C5.t3 C48C5.t4 C48E7.13 C49F5.t1 C51F7.3 C51F7.4 C52E12.8 C52E12.t1 C52E12.t2
C52E12.t3 C52G5.t1 C53B7.8 C53C7.6 C53C7.t1 C53C7.t2 C53C7.t3 C56G3.3 C56G3.t1 C56G7.4 C56G7.t1 cbl-1 cct-8 cdc-48.1 ceh-2 ceh-43 cfim-2 chst-1 clc-10 clec-126 cogc-3 col-185 col-72 cox-5A cox-6A
cpr-9 cutl-12 cutl-23 cyc-2.1 cyp-14A4 cyp-43A1 D1009.7 D1009.t1 D1009.t2 D1046.11 D1046.2 D1046.6 D1046.t1 D1073.2 D1073.3 ddp-1 dhs-8 dnj-13 drr-2 E01H11.t1 E03E2.2 E03E2.t1 E03E2.t2 E03E2.t3 E04F6.6
egg-5 eif-3.G elmd-1 F01D5.12 F01D5.14 F01G12.15 F01G12.t1 F02D10.11 F02D10.12 F02D10.13 F02D10.14 F02D10.15 F02D10.t2 F02D10.t3 F02E11.t1 F02E8.4 F02H6.72 F02H6.t1 F07G6.5 F08F1.14 F08F1.19 F08F1.t1 F08F1.t2 F08G2.13 F08G2.5
F08G5.15 F08G5.18 F08G5.21 F08G5.3 F08G5.t1 F08G5.t2 F08G5.t3 F09B9.7 F09B9.t1 F09B9.t2 F09E10.13 F10C1.16 F10C1.17 F10C1.18 F10C1.t1 F10C1.t2 F10E9.4 F10E9.5 F10E9.7 F11A1.11 F11A1.t1 F11A1.t2 F11A10.9 F11C7.6 F11H8.t1
F12D9.13 F12D9.18 F12D9.5 F12D9.7 F12D9.t1 F12D9.t2 F12D9.t3 F12D9.t4 F12D9.t5 F12D9.t6 F12F6.11 F12F6.17 F13G11.145 F13G11.t1 F14B4.4 F14B4.t1 F14B4.t2 F14B6.t1 F14B6.t2 F14B8.t1 F14F7.6 F14F7.t1 F14H8.10 F14H8.t1 F15A8.17
F15A8.19 F15A8.t1 F15A8.t2 F15B9.14 F15B9.t1 F15D3.t1 F15G9.8 F15G9.9 F15G9.t1 F15G9.t2 F15H9.t1 F16F9.t1 F17A2.t1 F17E5.2 F17H10.8 F17H10.t1 F18C5.13 F18C5.t1 F18G5.t1 F18G5.t2 F19C6.4 F19G12.t1 F19H6.t1 F19H8.6 F19H8.t1
F21A3.10 F21A3.t2 F21C3.7 F21C3.t1 F22B7.15 F22B7.16 F22B7.t1 F22B7.t2 F22B7.t3 F22B7.t4 F22B7.t5 F22F1.10 F22F1.2 F22F1.5 F22F1.6 F22F1.7 F22F1.8 F22F1.9 F22F1.t1 F22F1.t3 F22F1.t4 F22F1.t5 F22F1.t6 F22F1.t7 F22F1.t8
F22F1.t9 F22G12.9 F22G12.t1 F22G12.t2 F22H10.9 F22H10.t1 F23A7.t1 F23D12.t1 F23D12.t2 F25F6.2 F25F6.3 F25F6.4 F25F6.t1 F25F6.t2 F25H5.9 F27B10.3 F27B10.t1 F27D4.t1 F27D9.9 F27E11.6 F27E11.t1 F28F5.t1 F28F8.11 F28F8.12 F28F8.t2
F28F8.t3 F28F8.t4 F28H6.7 F28H6.8 F28H6.9 F28H6.t1 F28H6.t2 F28H6.t3 F28H6.t5 F28H6.t6 F29C4.12 F29C4.t1 F30H5.4 F31B12.3 F31B12.6 F31B12.t1 F31E9.t1 F32A6.12 F32A6.t1 F32B4.t1 F32D8.13 F32E10.10 F33D11.14 F33D11.15 F33D11.t1
F33D11.t2 F33G12.t1 F34H10.7 F34H10.t1 F35A5.10 F35A5.t1 F35H8.10 F35H8.t1 F36D4.10 F36D4.4 F36D4.t2 F36H1.17 F38E11.14 F38E9.10 F38E9.7 F38E9.t1 F38E9.t2 F38G1.5 F38G1.t1 F38G1.t2 F39B1.4 F39B1.5 F39B1.t1 F39B1.t2 F39F10.2
F40H6.5 F40H6.7 F40H6.8 F40H6.t1 F41A4.3 F41A4.t1 F41D9.15 F41D9.6 F41D9.t1 F41D9.t2 F41D9.t3 F41D9.t4 F42A10.11 F42A10.12 F42A10.t1 F42A10.t2 F42D1.t1 F42F12.14 F42F12.t1 F42G10.4 F42G10.t1 F42H10.10 F42H10.17 F42H10.t1 F43C9.5
F43C9.t1 F43E12.1 F43E12.6 F43E12.t1 F44A2.10 F44A2.t1 F44E5.4 F44E5.5 F45G2.12 F45G2.t1 F46F11.12 F46G11.11 F46G11.14 F46G11.19 F46G11.t1 F46G11.t2 F47E1.12 F47E1.13 F47E1.t1 F47E1.t2 F47G6.t1 F48E3.t1 F49C5.13 F49C5.15 F49C5.t1
F49C5.t2 F49C5.t3 F49C5.t4 F49D11.12 F49D11.13 F49D11.t1 F49D11.t2 F49E2.t1 F49E7.3 F49E7.4 F49E7.t2 F49E7.t3 F52C9.10 F52C9.t1 F52E10.10 F52E10.11 F52E10.12 F52E10.6 F52E10.7 F52E10.9 F52E10.t1 F52E10.t2 F52E10.t3 F52E10.t4 F52E10.t5
F52H2.10 F52H2.14 F52H2.t1 F52H2.t2 F53F8.10 F53F8.t1 F54C9.12 F54C9.14 F54D5.18 F54D5.22 F54D5.9 F54D8.7 F54F7.12 F54F7.13 F54F7.t1 F54F7.t2 F55A11.10 F55A11.11 F55A11.13 F55F3.6 F55F3.8 F55F3.t1 F55F3.t2 F55G1.20 F55G7.6
F55G7.t1 F55G7.t2 F56C3.t1 F56F10.10 F56F10.t1 F56F3.t1 F56F4.10 F56F4.11 F56F4.t1 F56F4.t2 F56G4.6 F57B1.8 F57F5.7 F57F5.t1 F57G12.t1 F57G8.13 F57G8.t2 F57G8.t3 F58D5.t1 F59A1.18 F59C12.10 F59C12.11 F59C12.7 F59C12.9 F59C12.t1
F59C12.t2 F59C12.t3 F59E11.2 fbxa-219 fbxb-58 fip-1 flp-23 ftn-1 gcy-33 gcy-35 gfrl-1 gst-27 H04D03.5 H06A10.3 H06A10.t1 H08J11.11 H08J11.13 H08J11.5 H08J11.7 H08J11.t1 H08J11.t2 H08J11.t3 H08J11.t4 H08J11.t5 H09I01.2
H09I01.4 H35N09.3 H35N09.4 H35N09.t1 H35N09.t2 H41C03.3 hrpl-1 hrpr-1 hsp-60 hsr-9 idpp-5 iff-2 ift-43 ins-39 jmjd-3.3 K01A11.6 K01A11.t1 K01A12.9 K01A12.t1 K01A12.t2 K01A12.t4 K01A12.t5 K01G5.10 K02A4.4 K02A4.9
K02A4.t1 K02A4.t2 K02B12.11 K02B12.t1 K02C4.2 K02C4.8 K02D3.4 K02D3.5 K02D7.8 K02D7.t1 K02E11.13 K02E11.t1 K02E2.1 K02E2.15 K02E2.t1 K03B8.18 K03B8.t1 K03F8.3 K03F8.t1 K03H6.9 K03H6.t1 K04A8.t2 K04A8.t3 K04C2.10 K04C2.11
K04C2.2 K04C2.9 K04C2.t1 K04C2.t2 K04C2.t3 K05F1.6 K05G3.t1 K06A4.13 K06A4.t1 K06G5.6 K07A1.19 K07A1.t1 K07C10.5 K07C10.t1 K07D4.2 K08B5.4 K08B5.5 K08B5.t1 K08B5.t2 K08E7.11 K08E7.12 K08E7.t1 K08H2.t1 K09A11.t1 K09C6.12
K09C6.2 K09C8.11 K09C8.t1 K09E9.1 K09E9.5 K10B2.t1 K10C8.5 K10C8.t1 K10H10.11 K10H10.14 K11C4.11 K11C4.6 K11C4.9 K11C4.t1 K11E4.10 K11E4.11 K11E4.7 K11E4.9 K11E4.t1 K11E4.t2 K11E4.t3 K11E4.t4 K11E4.t5 K11E4.t6 K11H12.12
K11H12.13 K11H12.8 K11H12.t1 K11H3.11 K11H3.9 K11H3.t1 K11H3.t2 K12H4.10 K12H4.5 K12H4.t1 kin-14 kvs-3 larp-1 latd-1 lev-9 lgc-11 lgc-25 lgc-52 lim-8 lin-54 linc-44 M01E10.5 M01E10.t1 M01E10.t2 M01E5.8
M01E5.t1 M02F4.12 M02F4.t1 M02F4.t2 M03A1.11 M03A1.12 M03A1.t1 M03A1.t2 M106.6 M163.11 M163.12 M163.13 M163.15 M163.20 M163.t2 M57.t1 mir-1829.2 mir-2214 mir-4812 mir-4936 mir-4937 mir-51 mma-1 mog-4 mom-1
mpz-3 mrpl-23 mrpr-1 mrps-28 nas-10 nduf-9 nfm-1 nhr-193 nhr-255 nhr-41 nhr-70 nlp-62 ntl-11 paqr-1 pcrg-1 pkd-2 pqn-71 prmt-5 pygl-1 R01H5.2 R01H5.t1 R02E12.t1 R03E1.t1 R03E1.t2 R04A9.t1
R04D3.13 R04D3.14 R04D3.t1 R04D3.t2 R04D3.t3 R04D3.t4 R04D3.t5 R04E5.13 R04E5.14 R04E5.16 R04E5.17 R04E5.t1 R04E5.t2 R04E5.t3 R04E5.t4 R04E5.t5 R04E5.t6 R04F11.t1 R07E5.16 R09E10.15 R09E10.8 R09E10.t1 R11.7 R11.t1 R11.t2
R11.t3 R11.t4 R11B5.11 R11B5.12 R11B5.3 R11B5.8 R11B5.t1 R11B5.t2 R11B5.t3 R11G10.t1 R12E2.18 R144.16 R160.11 R166.7 rfgp-1 rga-2 rocf-1 rpl-12 rpl-15 rpl-18A rpl-3 rpl-35 rpr-1 rps-19 rps-28
rrn-4.12 rrn-4.13 rsf-1 rte-1 rte-2 rte-3 rte-4 rte-5 rtw-5 rtw-6 sec-15 sec-61.G serp-1.1 set-16 set-8 shc-1 shc-3 sls-1.4 sls-2.1 sls-2.2 sls-2.9 sms-3 snu-23 sor-3 spcs-3
spe-9 spig-12 spp-13 spp-26 srd-44 sre-23 srg-26 srh-267 srh-269 srpr-1.2 srpr-2.1 srpr-2.2 srx-126 srz-57 srz-58 stn-2 sup-21 sup-24 sup-28 sup-29 sup-33 sup-5 sup-7 T01B4.4 T01B4.6
T01B4.7 T01B4.8 T01B4.t1 T01B4.t2 T01B4.t3 T01B4.t4 T01C1.9 T01C1.t1 T02E1.9 T02G6.12 T02G6.t1 T03E6.13 T03E6.t1 T03F7.14 T03F7.8 T03G6.t1 T04A8.17 T04D3.10 T04D3.5 T04D3.t1 T04D3.t2 T04D3.t3 T04D3.t4 T04F8.15 T04F8.t1
T05A8.10 T05A8.8 T05A8.9 T05A8.t1 T05A8.t2 T06C12.16 T06H11.17 T06H11.18 T06H11.20 T06H11.t1 T06H11.t2 T06H11.t3 T07D10.t1 T07G12.14 T07H6.t1 T07H6.t2 T08A9.15 T08A9.t1 T08B2.13 T08B2.t1 T08B6.62 T08B6.63 T09B4.t1 T09B4.t2 T09F5.t1
T10B10.14 T10B10.t1 T10B10.t2 T10B9.11 T10B9.12 T13C5.6 T13H2.7 T14B4.t1 T14F9.13 T14F9.t1 T14G8.t1 T15B12.t1 T16D1.t1 T18D3.t1 T19B4.8 T19B4.9 T19C4.17 T19C4.19 T19C4.t1 T20B12.12 T21B4.18 T21B4.19 T21B4.t1 T22A3.11 T22A3.t1
T22B2.9 T22C8.9 T22C8.t1 T22F3.t1 T22F3.t2 T22F3.t3 T22F3.t4 T22F7.t1 T23F1.8 T23F1.9 T23F1.t1 T23F1.t2 T23H4.t1 T24H7.6 T25B6.10 T25B6.t2 T25D1.4 T25E4.1 T25E4.3 T25E4.t1 T26C11.t1 T27A3.12 T27A3.9 T27A8.8 T27B1.3
T27B1.t1 T28B4.14 T28B4.t1 T28C12.t1 T28D6.10 T28D6.11 T28D6.13 T28D6.15 T28D6.t1 T28D6.t2 T28F2.1 T28F2.t1 tasp-1 tpra-1 try-3 ttc-7 twk-10 twk-13 twk-21 twk-5 tyr-3 ucr-2.2 ufbp-1 unc-132 unc-58
vab-10 vig-1 vps-37 W01C9.6 W01D2.3 W01D2.7 W01D2.9 W02G9.7 W02G9.9 W02G9.t1 W02G9.t2 W02H3.t1 W03C9.11 W03C9.9 W03C9.t1 W03G11.t1 W04D2.14 W04D2.7 W05B2.8 W06D4.9 W06D4.t1 W06G6.17 W06G6.18 W06G6.19 W06G6.20
W06G6.t1 W06G6.t2 W06G6.t3 W07G4.10 W07G4.t1 W08A12.2 W08G11.6 W09D6.10 W09D6.t1 W09D6.t2 W09G10.t1 W09G10.t2 W09G10.t3 W10G11.t1 W10G11.t2 wbp-4 wdr-31 wdr-83 wip-1 wrt-3 Y104H12A.t1 Y104H12A.t2 Y105C5A.1276 Y105C5A.1277 Y105C5A.t1
Y105C5A.t2 Y105C5B.1415 Y105C5B.t1 Y105C5B.t2 Y105C5B.t3 Y105C5B.t4 Y110A2AL.18 Y110A2AL.t1 Y110A2AL.t2 Y116F11A.8 Y116F11A.9 Y116F11A.t1 Y119D3B.24 Y119D3B.t1 Y17G9B.5 Y18D10A.27 Y18H1A.t1 Y22D7AL.10 Y22D7AL.17 Y22D7AL.6 Y22D7AL.t3 Y22D7AL.t4 Y22D7AR.t1 Y23H5B.10 Y23H5B.7
Y25C1A.8 Y25C1A.t1 Y25C1A.t2 Y37A1B.334 Y37A1B.t1 Y37B11A.5 Y37B11A.t2 Y37E11AL.16 Y37E11C.3 Y38E10A.22 Y38E10A.24 Y38E10A.31 Y38E10A.t1 Y38F2AR.14 Y38H6A.10 Y38H6A.4 Y38H6A.t1 Y39A1A.29 Y39A1A.t1 Y39B6A.70 Y39B6A.81 Y39B6A.t10 Y39B6A.t9 Y39G10AL.5 Y39G10AL.t1
Y39G10AR.24 Y39G10AR.26 Y40A1A.3 Y40C5A.16 Y40C5A.17 Y40H7A.308 Y40H7A.309 Y40H7A.310 Y40H7A.t2 Y41D4B.4 Y43D4A.5 Y43D4A.t1 Y43D4A.t2 Y43F4A.5 Y43F4A.6 Y43F4A.t1 Y43F4A.t2 Y43F8B.17 Y43F8B.28 Y43F8C.22 Y43F8C.t5 Y46E12A.11 Y49E10.32 Y49E10.t1 Y4C6B.3
Y4C6B.98 Y4C6B.t1 Y4C6B.t2 Y51H4A.t2 Y51H4A.t3 Y51H4A.t4 Y51H4A.t5 Y51H4A.t6 Y51H7BR.9 Y51H7BR.t1 Y53C10A.16 Y53C10A.17 Y53C10A.18 Y53C10A.t1 Y53C10A.t3 Y53C12A.12 Y53C12A.t1 Y53F4B.48 Y54G2A.44 Y54G2A.45 Y54G2A.70 Y54G2A.t2 Y54G2A.t3 Y54G2A.t4 Y54G2A.t5
Y55F3AR.2 Y55F3BR.16 Y55F3BR.17 Y55F3BR.6 Y55F3BR.9 Y55F3BR.t1 Y57A10B.8 Y57A10B.t1 Y57A10C.t1 Y57G11B.4 Y57G11B.t1 Y57G11C.t1 Y59E1B.5 Y59E1B.t2 Y65A5A.1 Y65A5A.25 Y65A5A.26 Y65A5A.t1 Y65A5A.t2 Y65A5A.t3 Y65A5A.t4 Y66A7AL.1 Y66A7AL.5 Y66D12A.28 Y66D12A.29
Y66D12A.30 Y66D12A.t1 Y69A2AR.37 Y69A2AR.38 Y69A2AR.41 Y69A2AR.t1 Y69A2AR.t2 Y69A2AR.t3 Y70C5A.5 Y70C5A.t1 Y71D11A.7 Y71F9AM.7 Y71H2AM.t1 Y73B6BL.283 Y73B6BL.t1 Y73F8A.1164 Y73F8A.1165 Y73F8A.t1 Y73F8A.t3 Y75B12B.11 Y75B12B.12 Y77E11A.21 Y7A5A.13 Y7A5A.14 Y7A5A.15
Y7A5A.16 Y7A5A.19 Y7A5A.2 Y7A5A.t1 Y7A5A.t2 Y7A5A.t3 Y7A5A.t4 Y7A5A.t5 Y7A9D.62 Y7A9D.63 Y7A9D.64 Y7A9D.65 Y7A9D.66 Y7A9D.t1 Y7A9D.t2 Y7A9D.t3 Y82E9BR.t1 Y92C3A.5 Y92C3A.9 Y92C3A.t2 Y92C3A.t3 Y92H12A.8 Y92H12A.t1 Y94H6A.t1 Y95B8A.13
Y95B8A.t1 Y97E10C.t1 Y9C9A.111 yrn-1 ZC132.10 ZC132.t1 ZC412.12 ZC412.5 ZC412.t1 ZC412.t2 ZC449.10 ZC449.t1 ZC455.14 ZC455.t1 ZK1067.10 ZK1067.t1 ZK1127.6 ZK1321.4 ZK154.6 ZK154.t2 ZK154.t3 ZK154.t4 ZK154.t5 ZK185.9 ZK218.8
ZK262.17 ZK262.t1 ZK265.10 ZK380.2 ZK380.t1 ZK484.10 ZK484.9 ZK507.t1 ZK546.18 ZK563.8 ZK563.t1 ZK617.10 ZK617.14 ZK617.t1 ZK622.1 ZK622.4 ZK622.6 ZK622.8 ZK622.t1 ZK643.9 ZK678.10 ZK678.11 ZK678.t1 ZK678.t3 ZK783.8
ZK783.t1 ZK816.3 ZK816.8 ZK816.9 ZK822.t1 ZK899.10 ZK899.9 ZK899.t1 ZK970.t2 ZK970.t3 ZK994.10 ZK994.11 ZK994.7 ZK994.9 ZK994.t2 ZK994.t3
